# EOMES (eomesodermin)

Organism: Homo sapiens
Source: ChEA3, Enrichr query co-occurrence library
Content: the 300 genes that most often appear with the factor in gene lists submitted for enrichment analysis

Co-occurring genes (299):
EGR1, CXCR4, CCL5, FOS, GZMA, BHLHE40, LEF1, CD8A, AURKB, CXCL10, GATA3, PRDM1, GZMK, BCL11B, NR4A2, IL2RB, PRF1, TBX21, NKG7, CST7, STAT4, CD2, ID2, GFI1, GZMB,
EGR2, NCOA3, SAMD3, KLF4, IRF8, RASGRP1, IRF1, RUNX3, IL7R, LCK, TGFBR3, CYP1B1, VCAN, MAFB, ETS1, HOOK2, CD3D, CCR7, PTGS2, DLEC1, CCND2, SERPINE2, TGFBI, GBP2, ADM,
DUSP4, DUSP6, SMIM29, ID3, IGFBP3, MYC, CXXC1, DUSP5, CD247, IFITM1, PLPPR3, ATF3, LRIG1, ARL4C, SGK1, MEIS1, CTSW, ANXA1, CDKN1A, RORA, TNFAIP3, SOX9, FST, VIM, MMP9,
KLRD1, DDIT4, GBP5, JUN, THBS1, EPHA4, TESC, MAF, PXDN, SOX2, PTP4A3, SERPINB8, KIT, LGALS13, CA2, TXNIP, KLRG1, TINAGL1, CCND1, ITM2C, PRKCH, SOCS3, KLF2, SH2D1A, S100A9,
NELL2, SLAMF7, RGS2, BCL11A, IFIT3, SLC2A3, LHX1, ENC1, LAG3, SPOCK2, TOX4, IER3, CCN2, TNC, TCF7, MYB, OTX2, HOPX, CD83, DUSP2, PPARG, ITK, STAT1, COL1A1, CPA4,
TENT5C, PMAIP1, MRTFA, TFAP2C, RIPOR2, RGS16, PREX1, DPP4, TWIST1, CD74, EBF1, HOOK1, BACH2, ADRB2, CYP26A1, IFITM3, NT5E, BCL6, TNFRSF9, MATK, ZIC2, BASP1, NR4A3, FGL2, CD3G,
RUNX1, DUSP12, IL10RA, CD96, IL18RAP, MT2A, GZMH, PTPRC, FOSB, JUNB, CX3CR1, ZAP70, HECA, LPAR1, HHEX, CEBPB, IFIT2, CCN1, RRM2, SOX17, SELL, ISG15, SATB1, CCL2, ISG20,
TBX3, IRF4, BMP7, SFRP2, PLAUR, WNT5A, GATA6, S1PR5, SORL1, PAX6, SFRP1, MEF2C, FASLG, CRTAM, FOXC1, CCR5, CD7, CD14, ADGRG1, ITGB2, S100A8, CD38, FZR1, CD44, BTG2,
CCL4, CEBPD, IER5, IKZF3, SOCS1, MLF2, HHAT, VCAM1, MKI67, ITGAL, CD3E, SHISA2, BCL2, HSPB1, PCDHB16, LGALS1, BST2, NRP1, EPSTI1, CELSR1, IFNG, PTGER4, EPAS1, PDGFRA, KLF6,
PHLDA1, ADAM19, PLA2G7, PRKCB, PITX2, TOX, GATA2, KLRB1, FXYD5, BIRC3, GADD45B, PLEK, F2R, LGALSL, IL1B, LTB, ANK1, CD27, NR2F2, HMOX1, PMEPA1, GAD1, CADM1, EGR3, C3,
PYHIN1, IKZF1, GATA4, ACTA2, FYN, IGFBP2, RGS1, LMO2, RHOU, ZIC3, TIGIT, GIMAP4, PRSS23, BCL3, FZD7, ALOX5AP, OSER1, FOXA1, GJA1, CTSS, CCR2, CD6, FN1, SH2D2A, HEY1,
GLIPR2, CTSC, NFKBIZ, NR4A1, ATP1B1, ZEB2, CD69, MEIS2, MAP4K1, EFNA2, IL6, FOSL2, SYTL2, DPYSL2, FOXQ1, RGS18, SP5, APOE, NRN1, BMP2, NFATC2, CD8B, CORO1A, SOX4
